# hassall's corpuscle

Organism: Mus musculus
Source: Alliance of Genome Resources curated wild-type expression
Aspect: anatomical structure

Genes expressed here (3):
- Fn1 (fibronectin 1): (TS28, immunohistochemistry) PMID:7526952
- Lypd3 (Ly6/Plaur domain containing 3): (TS28, immunohistochemistry) PMID:21339181
- Zbtb7a (zinc finger and BTB domain containing 7a): (TS28, immunohistochemistry) PMID:15662416

Identifier: EMAPA:35395
Parent terms: part of thymus medullary core
